heat shock protein binding (GO:0031072)
Homo sapiens, miEAA, GO Annotations indirect mature

microRNAs (772):
hsa-miR-3175, hsa-miR-4271, hsa-miR-6749-3p, hsa-miR-3151-5p, hsa-miR-5591-5p, hsa-miR-7162-3p, hsa-miR-365a-3p, hsa-miR-1180-5p, hsa-miR-541-3p, hsa-miR-3529-3p, hsa-miR-3065-5p, hsa-miR-1292-5p, hsa-miR-924, hsa-miR-2861, hsa-miR-214-5p, hsa-miR-193b-3p, hsa-miR-3686, hsa-miR-511-5p, hsa-miR-6769b-5p, hsa-miR-141-5p, hsa-miR-5706, hsa-miR-574-5p, hsa-miR-6778-5p, hsa-miR-3127-3p, hsa-miR-15b-5p,
hsa-miR-7113-5p, hsa-miR-516b-5p, hsa-miR-7978, hsa-miR-6127, hsa-miR-324-5p, hsa-miR-4530, hsa-miR-520h, hsa-miR-6884-5p, hsa-miR-4283, hsa-miR-22-5p, hsa-miR-423-5p, hsa-miR-7110-5p, hsa-miR-3178, hsa-miR-587, hsa-miR-454-3p, hsa-miR-218-5p, hsa-miR-4651, hsa-miR-4298, hsa-miR-130b-5p, hsa-miR-4756-3p, hsa-miR-2117, hsa-miR-3674, hsa-miR-151a-5p, hsa-miR-626, hsa-miR-920,
hsa-miR-3120-3p, hsa-miR-20a-5p, hsa-miR-3150b-3p, hsa-miR-1257, hsa-miR-6831-3p, hsa-miR-548au-3p, hsa-miR-3612, hsa-miR-302a-3p, hsa-miR-1303, hsa-miR-510-3p, hsa-miR-3198, hsa-miR-423-3p, hsa-miR-6073, hsa-miR-4435, hsa-miR-1299, hsa-miR-3177-5p, hsa-miR-3675-3p, hsa-miR-30d-3p, hsa-miR-6511a-3p, hsa-miR-5589-3p, hsa-miR-149-5p, hsa-miR-30a-5p, hsa-miR-558, hsa-miR-6129, hsa-miR-7151-3p,
hsa-miR-6715a-3p, hsa-miR-510-5p, hsa-miR-6832-3p, hsa-miR-4648, hsa-miR-548ac, hsa-miR-6835-3p, hsa-miR-580-3p, hsa-miR-6873-5p, hsa-miR-4644, hsa-miR-6818-5p, hsa-miR-4769-5p, hsa-miR-4446-3p, hsa-miR-6893-5p, hsa-miR-4760-3p, hsa-miR-6509-3p, hsa-miR-4307, hsa-miR-6783-5p, hsa-miR-4505, hsa-miR-1234-3p, hsa-miR-4533, hsa-miR-3613-3p, hsa-miR-4666b, hsa-miR-197-3p, hsa-miR-6805-3p, hsa-miR-3139,
hsa-miR-6510-5p, hsa-miR-410-3p, hsa-miR-505-5p, hsa-miR-6810-5p, hsa-miR-3611, hsa-miR-1238-5p, hsa-miR-3169, hsa-miR-3973, hsa-miR-941, hsa-miR-1225-3p, hsa-miR-379-5p, hsa-miR-215-5p, hsa-miR-6764-5p, hsa-miR-4719, hsa-miR-6735-3p, hsa-miR-1302, hsa-miR-520e-3p, hsa-miR-32-3p, hsa-miR-6791-3p, hsa-miR-1249-5p, hsa-miR-5690, hsa-miR-5003-5p, hsa-miR-6507-3p, hsa-miR-1178-3p, hsa-miR-17-3p,
hsa-miR-3675-5p, hsa-miR-3606-3p, hsa-miR-101-3p, hsa-miR-203a-3p, hsa-miR-612, hsa-miR-625-5p, hsa-miR-186-5p, hsa-miR-570-3p, hsa-miR-1343-3p, hsa-miR-548ah-5p, hsa-miR-185-5p, hsa-miR-6780a-3p, hsa-miR-3667-3p, hsa-miR-5007-3p, hsa-miR-216b-5p, hsa-miR-5011-5p, hsa-miR-6852-5p, hsa-miR-4779, hsa-miR-6131, hsa-miR-627-5p, hsa-let-7c-5p, hsa-miR-6130, hsa-miR-1200, hsa-miR-5583-3p, hsa-miR-4272,
hsa-miR-6822-5p, hsa-miR-183-5p, hsa-miR-214-3p, hsa-miR-4787-5p, hsa-miR-6722-5p, hsa-miR-2467-3p, hsa-miR-526b-3p, hsa-miR-7156-5p, hsa-miR-520a-3p, hsa-miR-5589-5p, hsa-miR-5089-5p, hsa-miR-6731-5p, hsa-miR-6090, hsa-miR-1321, hsa-miR-330-5p, hsa-miR-5189-5p, hsa-miR-3117-5p, hsa-miR-4652-5p, hsa-miR-98-5p, hsa-miR-6783-3p, hsa-miR-498-5p, hsa-miR-548ae-3p, hsa-miR-6832-5p, hsa-miR-372-3p, hsa-miR-106b-5p,
hsa-miR-597-5p, hsa-miR-29a-3p, hsa-miR-4280, hsa-miR-7-5p, hsa-miR-539-5p, hsa-miR-21-5p, hsa-miR-4772-3p, hsa-miR-140-3p, hsa-miR-7-2-3p, hsa-miR-6801-3p, hsa-miR-4512, hsa-miR-5696, hsa-miR-634, hsa-miR-1277-5p, hsa-miR-518a-5p, hsa-miR-571, hsa-miR-371b-3p, hsa-miR-4650-3p, hsa-miR-8085, hsa-miR-4486, hsa-miR-1226-3p, hsa-miR-3928-3p, hsa-miR-381-3p, hsa-miR-328-3p, hsa-miR-548x-3p,
hsa-miR-30c-5p, hsa-miR-4707-3p, hsa-miR-374a-5p, hsa-miR-345-5p, hsa-miR-181b-5p, hsa-miR-7515, hsa-miR-4768-3p, hsa-miR-1913, hsa-miR-877-5p, hsa-let-7a-5p, hsa-miR-654-5p, hsa-miR-6838-5p, hsa-miR-181c-5p, hsa-miR-651-3p, hsa-miR-491-5p, hsa-miR-527, hsa-miR-3671, hsa-miR-373-3p, hsa-miR-20b-5p, hsa-miR-4654, hsa-miR-30c-1-3p, hsa-miR-205-3p, hsa-miR-10a-5p, hsa-miR-548as-3p, hsa-miR-6870-5p,
hsa-miR-1296-5p, hsa-miR-302d-3p, hsa-miR-124-3p, hsa-miR-6730-3p, hsa-miR-5588-3p, hsa-miR-155-5p, hsa-miR-4476, hsa-miR-6766-5p, hsa-miR-149-3p, hsa-miR-548c-3p, hsa-miR-4726-3p, hsa-miR-92a-2-5p, hsa-miR-6785-5p, hsa-miR-6752-5p, hsa-miR-6776-5p, hsa-miR-30c-2-3p, hsa-miR-520c-3p, hsa-miR-548aj-3p, hsa-miR-320a-3p, hsa-miR-342-3p, hsa-miR-762, hsa-miR-5689, hsa-miR-6722-3p, hsa-miR-5197-3p, hsa-miR-4796-3p,
hsa-miR-1306-3p, hsa-miR-1247-3p, hsa-miR-3187-5p, hsa-miR-519a-3p, hsa-miR-3187-3p, hsa-miR-1243, hsa-miR-130a-5p, hsa-miR-4478, hsa-miR-6734-3p, hsa-miR-652-3p, hsa-miR-4251, hsa-miR-23a-3p, hsa-miR-548ah-3p, hsa-miR-146a-5p, hsa-miR-27b-3p, hsa-miR-301a-3p, hsa-miR-200b-3p, hsa-miR-519c-3p, hsa-miR-4314, hsa-miR-302c-5p, hsa-miR-7106-5p, hsa-miR-5692b, hsa-miR-4694-5p, hsa-miR-5186, hsa-miR-550b-2-5p,
hsa-miR-639, hsa-miR-6808-5p, hsa-miR-340-5p, hsa-miR-6750-5p, hsa-miR-5703, hsa-miR-6793-5p, hsa-miR-130a-3p, hsa-miR-4784, hsa-miR-548am-3p, hsa-miR-3714, hsa-miR-664a-5p, hsa-miR-6743-5p, hsa-miR-6750-3p, hsa-miR-4477b, hsa-miR-5700, hsa-miR-485-5p, hsa-miR-615-3p, hsa-miR-3622b-3p, hsa-miR-361-5p, hsa-miR-7107-5p, hsa-miR-6798-5p, hsa-miR-6887-3p, hsa-miR-503-5p, hsa-miR-708-5p, hsa-miR-5590-3p,
hsa-miR-513c-3p, hsa-miR-4745-5p, hsa-miR-944, hsa-miR-4756-5p, hsa-miR-6769a-5p, hsa-miR-501-5p, hsa-miR-4710, hsa-miR-135b-5p, hsa-miR-4666a-5p, hsa-miR-105-5p, hsa-miR-378a-5p, hsa-miR-222-3p, hsa-miR-106a-5p, hsa-miR-133a-5p, hsa-miR-548j-3p, hsa-miR-4725-3p, hsa-miR-4742-3p, hsa-miR-15a-5p, hsa-miR-302b-5p, hsa-miR-4282, hsa-miR-324-3p, hsa-miR-4735-5p, hsa-miR-505-3p, hsa-miR-5685, hsa-miR-513a-5p,
hsa-miR-99b-3p, hsa-miR-3200-3p, hsa-miR-6876-5p, hsa-miR-3654, hsa-miR-432-5p, hsa-miR-409-3p, hsa-miR-93-3p, hsa-miR-6881-3p, hsa-miR-19a-3p, hsa-miR-4740-5p, hsa-miR-212-3p, hsa-miR-1915-3p, hsa-miR-192-3p, hsa-miR-9500, hsa-miR-4722-5p, hsa-miR-22-3p, hsa-miR-4270, hsa-miR-5579-5p, hsa-miR-142-3p, hsa-miR-191-5p, hsa-miR-6842-5p, hsa-miR-30e-3p, hsa-miR-6770-5p, hsa-miR-4724-5p, hsa-miR-4740-3p,
hsa-miR-6797-5p, hsa-miR-4691-5p, hsa-miR-4537, hsa-miR-4498, hsa-miR-301b-3p, hsa-miR-4646-3p, hsa-miR-4743-5p, hsa-miR-146b-5p, hsa-miR-3908, hsa-miR-33b-3p, hsa-miR-1909-3p, hsa-miR-3194-3p, hsa-miR-3202, hsa-miR-34c-5p, hsa-miR-664a-3p, hsa-miR-378g, hsa-miR-8081, hsa-miR-1233-5p, hsa-miR-23c, hsa-miR-668-3p, hsa-miR-326, hsa-miR-3180-5p, hsa-miR-6869-5p, hsa-miR-6516-5p, hsa-miR-3166,
hsa-miR-199a-5p, hsa-miR-3158-5p, hsa-miR-4510, hsa-miR-6511a-5p, hsa-miR-3145-5p, hsa-miR-6813-3p, hsa-miR-4786-5p, hsa-miR-4776-3p, hsa-miR-4441, hsa-miR-4451, hsa-miR-6083, hsa-miR-25-3p, hsa-miR-126-5p, hsa-miR-605-3p, hsa-miR-4309, hsa-miR-185-3p, hsa-miR-448, hsa-miR-5001-5p, hsa-miR-33a-5p, hsa-miR-3692-3p, hsa-miR-4317, hsa-miR-192-5p, hsa-miR-6769a-3p, hsa-miR-7113-3p, hsa-miR-6873-3p,
hsa-miR-6815-5p, hsa-miR-4763-3p, hsa-miR-3619-5p, hsa-miR-4482-5p, hsa-miR-6499-3p, hsa-miR-6086, hsa-miR-760, hsa-miR-5001-3p, hsa-miR-544b, hsa-miR-650, hsa-miR-144-3p, hsa-miR-4701-5p, hsa-miR-103a-3p, hsa-miR-6836-3p, hsa-miR-6811-3p, hsa-miR-4716-3p, hsa-miR-7114-3p, hsa-miR-4731-3p, hsa-miR-5197-5p, hsa-miR-6504-3p, hsa-miR-6134, hsa-miR-1910-3p, hsa-miR-497-5p, hsa-miR-4262, hsa-miR-6758-5p,
hsa-miR-627-3p, hsa-miR-3943, hsa-miR-5582-3p, hsa-miR-3137, hsa-let-7c-3p, hsa-miR-147a, hsa-miR-122b-5p, hsa-miR-6133, hsa-miR-205-5p, hsa-miR-524-5p, hsa-miR-3144-5p, hsa-miR-4257, hsa-miR-371a-3p, hsa-miR-3926, hsa-miR-5698, hsa-miR-4693-3p, hsa-miR-877-3p, hsa-miR-17-5p, hsa-miR-6827-5p, hsa-miR-3190-5p, hsa-miR-5692a, hsa-miR-20b-3p, hsa-miR-744-5p, hsa-miR-331-3p, hsa-miR-5010-3p,
hsa-miR-1275, hsa-miR-28-5p, hsa-miR-520d-5p, hsa-miR-4790-3p, hsa-miR-5010-5p, hsa-miR-5691, hsa-miR-5680, hsa-miR-5192, hsa-miR-6780b-5p, hsa-miR-27a-3p, hsa-miR-548aq-3p, hsa-miR-33a-3p, hsa-miR-6883-5p, hsa-miR-6810-3p, hsa-miR-5196-5p, hsa-miR-1276, hsa-miR-95-5p, hsa-miR-6078, hsa-miR-194-3p, hsa-miR-6876-3p, hsa-miR-802, hsa-miR-337-3p, hsa-miR-6849-3p, hsa-miR-296-3p, hsa-miR-4680-3p,
hsa-miR-384, hsa-miR-4668-5p, hsa-miR-4300, hsa-miR-138-5p, hsa-miR-3924, hsa-miR-515-3p, hsa-miR-4480, hsa-miR-374b-5p, hsa-miR-671-5p, hsa-miR-595, hsa-miR-6872-3p, hsa-miR-4274, hsa-miR-4443, hsa-miR-6893-3p, hsa-miR-3609, hsa-miR-4481, hsa-miR-4424, hsa-miR-5581-3p, hsa-miR-181a-5p, hsa-miR-99a-5p, hsa-miR-1827, hsa-miR-431-5p, hsa-miR-3622a-3p, hsa-miR-106a-3p, hsa-miR-6853-3p,
hsa-miR-4684-5p, hsa-miR-6126, hsa-miR-5787, hsa-miR-6754-5p, hsa-miR-4524a-5p, hsa-miR-450b-5p, hsa-miR-520d-3p, hsa-miR-3179, hsa-miR-7110-3p, hsa-miR-1289, hsa-miR-6509-5p, hsa-miR-195-5p, hsa-miR-4782-5p, hsa-miR-548s, hsa-miR-4795-3p, hsa-miR-598-3p, hsa-miR-6865-5p, hsa-miR-2053, hsa-miR-6756-5p, hsa-miR-455-3p, hsa-miR-8080, hsa-miR-7159-5p, hsa-miR-584-5p, hsa-miR-6817-3p, hsa-miR-4729,
hsa-miR-4768-5p, hsa-miR-4517, hsa-miR-376c-3p, hsa-miR-1306-5p, hsa-miR-425-5p, hsa-miR-496, hsa-miR-4801, hsa-miR-30e-5p, hsa-miR-3163, hsa-miR-3135b, hsa-miR-6739-3p, hsa-miR-6856-5p, hsa-miR-190a-3p, hsa-miR-4797-5p, hsa-miR-1228-5p, hsa-miR-425-3p, hsa-miR-31-3p, hsa-miR-6840-3p, hsa-miR-429, hsa-miR-1229-3p, hsa-miR-30b-5p, hsa-miR-625-3p, hsa-miR-6077, hsa-miR-181d-5p, hsa-miR-4516,
hsa-miR-495-3p, hsa-miR-6079, hsa-miR-6776-3p, hsa-miR-7-1-3p, hsa-miR-30d-5p, hsa-miR-6720-3p, hsa-miR-6746-3p, hsa-miR-23a-5p, hsa-miR-512-5p, hsa-miR-3529-5p, hsa-miR-4255, hsa-miR-6794-5p, hsa-miR-6867-5p, hsa-miR-532-5p, hsa-miR-520b-3p, hsa-miR-7111-3p, hsa-miR-1297, hsa-miR-548e-5p, hsa-miR-3666, hsa-miR-6756-3p, hsa-miR-6868-3p, hsa-miR-4436b-5p, hsa-miR-338-5p, hsa-miR-937-5p, hsa-miR-939-5p,
hsa-miR-92b-3p, hsa-miR-520g-3p, hsa-miR-6833-3p, hsa-miR-3064-3p, hsa-miR-532-3p, hsa-miR-6514-3p, hsa-miR-6765-3p, hsa-miR-224-5p, hsa-miR-513a-3p, hsa-miR-3127-5p, hsa-miR-7853-5p, hsa-miR-18a-3p, hsa-miR-4755-3p, hsa-miR-4295, hsa-miR-4328, hsa-miR-939-3p, hsa-miR-330-3p, hsa-miR-4728-5p, hsa-miR-548aw, hsa-miR-4472, hsa-miR-6809-3p, hsa-miR-590-3p, hsa-miR-4794, hsa-miR-3174, hsa-let-7b-5p,
hsa-miR-6829-3p, hsa-miR-4273, hsa-miR-365b-3p, hsa-miR-335-5p, hsa-miR-6500-3p, hsa-miR-6761-5p, hsa-miR-548d-3p, hsa-miR-4677-5p, hsa-miR-483-5p, hsa-miR-1207-5p, hsa-miR-765, hsa-miR-3663-3p, hsa-miR-4723-5p, hsa-miR-2355-5p, hsa-miR-607, hsa-miR-579-3p, hsa-miR-6788-3p, hsa-miR-1279, hsa-miR-646, hsa-miR-6074, hsa-miR-3929, hsa-miR-569, hsa-miR-369-3p, hsa-miR-6778-3p, hsa-miR-346,
hsa-miR-4493, hsa-miR-130b-3p, hsa-miR-4465, hsa-miR-4652-3p, hsa-miR-100-5p, hsa-miR-4682, hsa-miR-4294, hsa-miR-4662a-5p, hsa-miR-586, hsa-miR-6860, hsa-miR-26b-5p, hsa-miR-6726-5p, hsa-miR-7977, hsa-miR-3152-5p, hsa-miR-6845-3p, hsa-miR-4428, hsa-miR-6788-5p, hsa-miR-4633-5p, hsa-miR-139-3p, hsa-miR-519d-3p, hsa-miR-1914-5p, hsa-miR-548z, hsa-miR-370-3p, hsa-miR-30a-3p, hsa-miR-4688,
hsa-miR-519b-3p, hsa-miR-4489, hsa-miR-23b-3p, hsa-miR-302c-3p, hsa-miR-4775, hsa-miR-93-5p, hsa-miR-449b-5p, hsa-miR-375-3p, hsa-let-7e-5p, hsa-miR-3130-5p, hsa-miR-6792-3p, hsa-miR-143-3p, hsa-miR-1180-3p, hsa-miR-548bb-3p, hsa-miR-219a-1-3p, hsa-miR-3145-3p, hsa-miR-16-5p, hsa-miR-7111-5p, hsa-miR-4477a, hsa-miR-10b-5p, hsa-miR-221-3p, hsa-miR-377-5p, hsa-miR-142-5p, hsa-miR-135a-5p, hsa-miR-1281,
hsa-miR-200c-3p, hsa-miR-339-5p, hsa-miR-1253, hsa-miR-8088, hsa-miR-4783-3p, hsa-miR-24-3p, hsa-miR-4739, hsa-miR-4519, hsa-miR-4747-5p, hsa-miR-4496, hsa-miR-19b-3p, hsa-miR-125b-5p, hsa-miR-4999-3p, hsa-miR-588, hsa-miR-4324, hsa-miR-181d-3p, hsa-miR-302e, hsa-miR-424-5p, hsa-miR-6721-5p, hsa-miR-3915, hsa-miR-383-3p, hsa-miR-2116-5p, hsa-miR-6716-5p, hsa-miR-660-3p, hsa-miR-1343-5p,
hsa-miR-4485-5p, hsa-miR-6878-5p, hsa-miR-4492, hsa-miR-223-5p, hsa-miR-1305, hsa-miR-370-5p, hsa-miR-519e-3p, hsa-miR-6816-3p, hsa-miR-761, hsa-miR-545-3p, hsa-miR-3121-3p, hsa-miR-508-5p, hsa-miR-4524a-3p, hsa-miR-6760-5p, hsa-miR-4524b-5p, hsa-miR-4525, hsa-miR-548p, hsa-miR-4495, hsa-miR-1470, hsa-miR-484, hsa-miR-302d-5p, hsa-miR-6826-3p, hsa-miR-34a-5p, hsa-miR-1285-3p, hsa-miR-4749-3p,
hsa-miR-548h-3p, hsa-miR-150-5p, hsa-miR-3191-3p, hsa-miR-6771-3p, hsa-miR-4434, hsa-miR-5688, hsa-miR-23b-5p, hsa-miR-449a, hsa-miR-302b-3p, hsa-miR-4721, hsa-miR-92a-3p, hsa-miR-421, hsa-miR-940, hsa-miR-193b-5p, hsa-miR-4773, hsa-miR-5089-3p, hsa-miR-4306, hsa-miR-664b-3p, hsa-miR-378a-3p, hsa-miR-6511b-3p, hsa-miR-6888-5p, hsa-miR-4689, hsa-miR-4709-5p, hsa-miR-5692c, hsa-miR-132-3p,
hsa-miR-4716-5p, hsa-let-7f-5p, hsa-miR-4447, hsa-miR-26a-5p, hsa-miR-4641, hsa-miR-3918, hsa-miR-4665-5p, hsa-miR-4438, hsa-miR-4753-3p, hsa-miR-5697, hsa-miR-3162-3p, hsa-miR-4690-3p, hsa-miR-4743-3p, hsa-miR-758-3p, hsa-miR-3160-3p, hsa-miR-3152-3p, hsa-miR-6742-5p, hsa-miR-3664-3p, hsa-miR-6742-3p, hsa-miR-608, hsa-miR-6858-5p, hsa-miR-335-3p
